Organism: Homo sapiens
Source: Alliance of Genome Resources disease annotations
Evidence codes: IAGP association of genotype and phenotype

Associated genes (1):
- TENT5A (terminal nucleotidyltransferase 5A): implicated, IAGP

Disease: osteogenesis imperfecta type 18
An osteogenesis imperfecta characterized by congenital bowing of the long bones, wormian bones, blue sclerae, vertebral collapse, and multiple fractures in the first years of life that has material basis in homozygous or compound heterozygous mutation in TENT5A on chromosome 6q14.1.
Identifier: DOID:0111848
Synonyms: OI18; osteogenesis imperfecta type XVIII
Parent terms: is a autosomal recessive disease; is a osteogenesis imperfecta
